Organism: Homo sapiens
Source: CellMarker 2.0
Tissue: Blood
Condition: normal

Marker genes (5):
- CD81 (CD81 molecule): experiment (PMID 33841435)
- SPN (sialophorin): reported as CD43; experiment (PMID 33841435)
- CEACAM8 (CEA cell adhesion molecule 8): reported as CD66b; experiment (PMID 33841435)
- FUT4 (fucosyltransferase 4): reported as CD15; experiment (PMID 33841435)
- CD63 (CD63 molecule): experiment (PMID 33841435)

Cell type: Pro-neutrophil, Blood
Papers: Neutrophils in COVID-33. Frontiers in immunology 2021 (PMID 33841435)
